Set: 20179214-Table2
Species: Homo sapiens
Database: Harmonizome dataset GeneSigDB Published Gene Signatures
Study: PMID:20179214
Link: http://genesigdb.org/genesigdb/signaturedetail.jsp?signatureId=20179214-Table2
Set type: PubMedID
Association: gene-PubMedID associations by PubMedID of publication reporting gene signature
Measurement: association by data aggregation

Genes (42):
CAMTA2, CDKN3, MAP7, PLAGL1, PTPRN2, PRKACB, WSB1, EPB41L3, CDCA5, EPHA5, DDC, ODC1, BIRC5, NME1, TYMS, CLSTN1, ECEL1, PRKCZ, INPP1, MAPT, PTN, AHCY, MCM2, NTRK1, NCAN,
GNB1, ARHGEF7, MYCN, FYN, SCG2, ULK2, MRPL3, HIVEP2, EPN2, PMP22, PAICS, CADM1, SLC25A5, DPYSL3, SNAPC1, NRCAM, AKR1C1
